# cervical adenocarcinoma

Organism: Saccharomyces cerevisiae S288C
Source: Alliance of Genome Resources disease annotations
Evidence codes: IEA electronic annotation

A cervix carcinoma that derives from epithelial cells of glandular origin.

Associated genes (2):
- TRE2 (putative zinc metalloprotease): marker via orthology, IEA based on TFRC (Hsa)
- VPS70 (putative zinc metalloprotease): marker via orthology, IEA based on TFRC (Hsa)

Identifier: DOID:3702
Synonyms: adenocarcinoma cervix uteri; adenocarcinoma of cervix; adenocarcinoma of the uterine cervix
Parent terms: is a cervix carcinoma; is a adenocarcinoma
